Organism: Gallus gallus
Source: Gene Ontology annotations
Aspect: biological process
Evidence codes: IEA electronic annotation

Genes annotated directly (3):
- AUP1 (AUP1 lipid droplet regulating VLDL assembly factor): involved in, IEA
- SPG20 (spastic paraplegia 20 (Troyer syndrome)): involved in, IEA
- PDZD8 (PDZ domain containing 8): involved in, IEA

GO term: lipophagy
The selective degradation of lipid droplets by macroautophagy.
Identifier: GO:0061724
Parent terms: is a macroautophagy
